Organism: Homo sapiens
Source: Harmonizome dataset TISSUES Curated Tissue Protein Expression Evidence Scores
Set type: tissue
Association: protein-tissue associations by integrating evidence from manual literature curation
Measurement: association by literature curation

Genes (7):
- LGALS3BP (galectin 3 binding protein)
- XPO5 (exportin 5)
- KNG1 (kininogen 1)
- SRI (sorcin)
- S100A8 (S100 calcium binding protein A8)
- SERPINA1 (serpin family A member 1)
- GZMK (granzyme K)

Set: ascites
Accumulation of serous fluid in the spaces between tissues and organs in the cavity of the abdomen. (BRENDA Tissue and Enzyme Source Ontology, BTO_0000091)
